Initiation of Nuclear Envelope Reformation
Homo sapiens, miEAA, miRPathDB Reactome mature

microRNAs (1):
hsa-miR-154-5p
